# lethal congenital contracture syndrome 6

Organism: Rattus norvegicus
Source: Alliance of Genome Resources disease annotations
Evidence codes: IEA electronic annotation

A lethal congenital contracture syndrome characterized by multiple flexion and extension contractures resulting from lack of fetal movements, severe polyhydramnios, and absent stomach that has material basis in homozygous mutation in the ZBTB42 gene on chromosome 14q32.

Associated genes (1):
- Zbtb42 (zinc finger and BTB domain containing 42): implicated via orthology, IEA based on ZBTB42 (Hsa)

Identifier: DOID:0061262
Synonyms: LCCS6; ZBTB42-related condition
Parent terms: is a lethal congenital contracture syndrome
